sphingosine-1-phosphate signaling pathway
Homo sapiens, Harmonizome dataset GO Biological Process Annotations 2015

A series of molecular signals initiated by the sphingolipid sphingosine-1-phosphate (S1P) binding to a receptor on the surface of the cell, and which proceeds with the activated receptor transmitting the signal by promoting the exchange of GDP for GTP on the alpha-subunit of an associated heterotrimeric G-protein complex. The pathway ends with regulation of a downstream cellular process, e.g. transcription. (Gene Ontology, GO_0003376)

Link: http://amigo.geneontology.org/amigo/term/GO:0003376
Set type: biological process

Genes (9):
GPR6, S1PR1, S1PR2, S1PR3, S1PR4, S1PR5, SPNS1, SPNS2, SPNS3
